Phenotype: Persistent asymmetrical tonic neck reflex
Species: Homo sapiens
Database: Human Phenotype Ontology gene annotations
Description: Persistence beyond the normal age (roughly the first half of the first year of life) of the asymmetric tonic neck reflex (ATNR), which is an easily elicited primitive reflex in the immediate newborn period. The ATNR refers to the phenomenon whereby when the face of an infant is turned to one side, the ipsilateral arm and leg extend and the contralateral arm and leg flex. This posture has been compared to a typical posture of fencers.
Identifier: HP:0032549
Synonyms: Persistent fencer's reflex; Tonic neck reflex asymmetrical and persistent
Parent terms: is a Primitive reflex

Genes with this phenotype in their diseases (1):
- ZIC2 (Zic family zinc finger 2): holoprosencephaly 5 (OMIM:609637, 1/1)
